# autosomal dominant osteopetrosis 2

Organism: Homo sapiens
Source: GenCC gene-disease validity submissions

Genes (1):
- CLCN7 (Cl-/H+ antiporter 7): limited (semidominant, Ambry Genetics); strong (autosomal dominant, Ambry Genetics); definitive (autosomal dominant, ClinGen) PMID:11741829 PMID:21947783; strong (autosomal dominant, Genomics England PanelApp); 2 more

Identifier: MONDO:0008156
